Organism: Homo sapiens
Source: Harmonizome dataset HMDB Metabolites of Enzymes
Set type: metabolite
Association: protein-metabolite associations by manual literature curation
Measurement: association by literature curation

Genes (34):
- LIPF (lipase F, gastric type)
- APOA1 (apolipoprotein A1)
- SLC27A1 (solute carrier family 27 member 1)
- CPT1A (carnitine palmitoyltransferase 1A)
- PNLIPRP1 (pancreatic lipase related protein 1)
- DGAT2 (diacylglycerol O-acyltransferase 2)
- MGLL (monoglyceride lipase)
- CETP (cholesteryl ester transfer protein)
- APOB (apolipoprotein B)
- LIPA (lipase A, lysosomal acid type)
- MOGAT2 (monoacylglycerol O-acyltransferase 2)
- PNPLA4 (patatin like domain 4, phospholipase and triacylglycerol lipase)
- CD36 (CD36 molecule (CD36 blood group))
- APOE (apolipoprotein E)
- PNPLA3 (patatin like domain 3, 1-acylglycerol-3-phosphate O-acyltransferase)
- CPT1B (carnitine palmitoyltransferase 1B)
- DGAT1 (diacylglycerol O-acyltransferase 1)
- LIPE (lipase E, hormone sensitive type)
- P4HB (prolyl 4-hydroxylase subunit beta)
- LPL (lipoprotein lipase)
- CEL (carboxyl ester lipase)
- CPT2 (carnitine palmitoyltransferase 2)
- CES1 (carboxylesterase 1)
- MTTP (microsomal triglyceride transfer protein)
- LIPG (lipase G, endothelial type)
- APOA4 (apolipoprotein A4)
- APOA5 (apolipoprotein A5)
- APOC3 (apolipoprotein C3)
- MOGAT3 (monoacylglycerol O-acyltransferase 3)
- PNLIP (pancreatic lipase)
- MOGAT1 (monoacylglycerol O-acyltransferase 1)
- PNLIPRP2 (pancreatic lipase related protein 2 (gene/pseudogene))
- PLB1 (phospholipase B1)
- LIPC (lipase C, hepatic type)

Gene list: TG(20:3n6/24:1(15Z)/o-18:0)
Link: http://www.hmdb.ca/metabolites/HMDB53832
